Organism: Danio rerio
Source: Gene Ontology annotations
Aspect: biological process
Evidence codes: IEA electronic annotation

Genes annotated directly (3):
- jag1b (jagged canonical Notch ligand 1b): involved in, IEA
- pax6a (paired box 6a): involved in, IEA
- pax6b (paired box 6b): involved in, IEA

Further genes annotated to more specific terms (228):
foxn4 otogl tdgf1 tulp1b pard3ab nkd1 sigmar1 ift122 rx2 cul4a phactr4b abhd12 ptch2 foxj1b kcng4b ipo13b igf1ra npc2.1 med24 myo6b lrp5 poc5 dctn1b odad4 sema6a
bcl6aa neurod1 tbx2b gata3 ttc4 dzank1 lum ush1c cacna2d4b atp6v0ca esrrgb rp2 kif22 bbs4 apc plxna1a tapt1b fsta efnb2a agtpbp1 top2b sema6ca veph1 cdhr1a ninl
plxna2 fgf3 tatdn1 crx myo6a ascl1a pdzd7b tdrd7b gle1 kif17 pomgnt1 pals1a hsf4 shrprbck1r sox9a gfap foxc1b npc1 ift57 dlx3b alx1 mib1 hmx2 fgf8a lamb4
otop1 dusp26 tbx5a shha reep6 ubr3 gmds foxh1 abcb6a axin1 igf1rb stm mfrp rab11fip4a tbx1 phf8 msx2b chd7 bco1 adamts16 adgrv1 msx1b epcam lhx1a stat3
pbx2 toporsa lrrc23 psmc3 atxn7 rpgrip1 tfec phactr4a msx3 grxcr1a dctn2 daw1 drc4 epha4a hdac1 znf703 hs6st2 tln1 fat1a fn1a clrn2 wnt11f2 htr1fa ift88 cep76
sharpin ttc36 eys gdf6a dnmt1 pax8 afap1l2 irx1a poc1b cldn7b nid2a ptch1 vax2 nbl1 hnf1ba alx3 synj1 prkci tdrd7a otog pacsin1b ush2a med27 sox2 nfe2
vax1 cep290 dcdc2b wwc1 adamtsl4 ttc39c foxc1a mafba wfs1b sema4aa slc12a2 atf4a pikfyve mab21l2 prom1a dctn1a znf644a rpgrb pi4kb meis1b cdh2 bbs5 bbs9 cacna2d4a gja3
rx1 hmx3a smad5 smo znf503 rnf2 xirp1 adamts10 rax ush1ga pitx2 vangl2 tulp1a lmo4la egr1 bmp7b crbn slc44a4 sox3 wfs1a htr1fb alcama wrap73 insm1a tbcd
bcor tmc2b cdk5r1b popdc1 tcf7l1a med29 sfrp1a atoh7 atp6v0e1 lmx1bb chrd tapt1a dnmt3bb.2 suv39h1a slc26a2 prox1a ccnd1 otx1 cpamd8 tfap2a pks1 dlx4b znf644b ttll11 fbn1
nsfa nr2e3 kif3b

GO term: sensory organ morphogenesis
Morphogenesis of a sensory organ. A sensory organ is defined as a tissue or set of tissues that work together to receive and transmit signals from external or internal stimuli. Morphogenesis is the process in which anatomical structures are generated and organized. Organs are commonly observed as visibly distinct structures, but may also exist as loosely associated clusters of cells that work together to perform a specific function or functions.
Identifier: GO:0090596
Parent terms: is a animal organ morphogenesis; part of sensory organ development
Child terms with annotated genes: ear morphogenesis (75); tongue morphogenesis (3); eye morphogenesis (165); taste bud morphogenesis (3)
